Organism: Homo sapiens
Source: miEAA, miRTarBase mature

microRNAs (1):
- hsa-miR-335-5p

microRNA set: PLPPR4
